Organism: Rattus norvegicus
Source: Rat Genome Database disease ontology annotations
Evidence codes: ISO sequence orthology

Genes annotated directly (1):
- Plekhg5 (pleckstrin homology and RhoGEF domain containing G5): ISO from CTD; ISO from OMIM; ISO from ClinVar PMID:16199547

Disease: autosomal recessive distal hereditary motor neuronopathy 4
An autosomal recessive distal hereditary motor neuronopathy characterized by onset in early childhood of rapidly progressing proximal muscle weakness with an early involvement of foot and hand muscles that has material basis in homozygous or compound heterozygous mutation in PLEKHG5 on 1p36.31.
Identifier: DOID:0111213
Synonyms: autosomal recessive distal spinal muscular atrophy 4; autosomal recessive distal spinal muscular atrophy type 4; autosomal recessive lower motor neuron disease with childhood onset; distal hereditary motor neuropathy, autosomal recessive 4; distal spinal muscular atrophy type 4; DSMA4
Parent terms: is a autosomal recessive distal hereditary motor neuronopathy
